Set: Cystinuria type A ORPHA:93612
Species: Homo sapiens
Database: Enrichr library Orphanet Augmented 2021
Set type: genes associated with a disease
Resource: http://www.orphadata.org/

Genes (101):
XKR9, HYKK, SLC10A1, ACSM2A, CDHR5, ABCC6, DIP2C-AS1, SLC28A2, CHST5, ALDOB, G6PC1, SLC10A2, HNF4A, CACNA1D, TM4SF20, SLC19A3, PCK1, TMEM236, BCL2L15, MIA2, SLC15A1, MS4A10, CCDC122, SCIN, CCDC198,
SLC7A9, SMIM31, HSD17B2, BKGD, CCDC125, ANKRD36BP2, UPB1, FRK, POU5F2, FABP1, CA5A, CYP2B6, A1CF, UGT1A1, ATP10B, GBA3, SLC3A1, ASPA, CLRN3, ACSM2B, GPR82, TINAG, IYD, PBLD, PDE11A,
SLC6A20, ANKS4B, ABCG5, B4GALNT2, C3orf85, AKR7L, GCNT3, HNF1B, CDH17, PIGR, BCL2L14, LRRC19, SLC2A2, NR1H4, PLG, SLC17A4, GDPGP1, SULT1C2, SPATA6L, RNF186, SLC39A5, FABP2, PDZK1, C4BPB, MOGAT3,
NPY6RP, MUC17, ANXA13, KCNJ13, CYP3A5, SLC13A1, EYS, UGT2B15, FMO5, NUGGC, ADAMTSL3, HNRNPA1P54, SULT1B1, ZG16, ADH4, ACOT11, GP2, UGT2A3, MROH7, CATSPER2, CYP3A4, SLC26A3, HNF1A, FAM221A, NCMAP,
CYP2C9
